# NRF1 (nuclear respiratory factor 1)

Organism: Homo sapiens
Source: DoRothEA
Confidence scale: A (highest, curated) to E (lowest, predicted from motifs or co-expression)

Confidence C, positive mode of regulation (79):
- ACIN1 (apoptotic chromatin condensation inducer 1)
- ARMC6 (armadillo repeat containing 6)
- ARRDC3 (arrestin domain containing 3)
- B9D1 (B9 domain containing 1)
- BRD10 (bromodomain containing 10)
- BRF1 (BRF1 general transcription factor IIIB subunit)
- CAPNS1 (calpain small subunit 1)
- CBX5 (chromobox 5)
- CIC (capicua transcriptional repressor)
- CLASP1 (cytoplasmic linker associated protein 1)
- CRTC1 (CREB regulated transcription coactivator 1)
- DEDD2 (death effector domain containing 2)
- DGKQ (diacylglycerol kinase theta)
- DIDO1 (death inducer-obliterator 1)
- EHMT1 (euchromatic histone lysine methyltransferase 1)
- EIF4ENIF1 (eukaryotic translation initiation factor 4E nuclear import factor 1)
- FADS1 (fatty acid desaturase 1)
- FADS2 (fatty acid desaturase 2)
- FAM182B (family with sequence similarity 182 member B)
- FAM222B (family with sequence similarity 222 member B)
- FBXL15 (F-box and leucine rich repeat protein 15)
- FMR1 (fragile X messenger ribonucleoprotein 1)
- FXR2 (FMR1 autosomal homolog 2)
- GET1 (guided entry of tail-anchored proteins factor 1)
- GRK5 (G protein-coupled receptor kinase 5)
- GTF2I (general transcription factor IIi)
- HIRA (histone cell cycle regulator)
- ING1 (inhibitor of growth family member 1)
- ITGAE (integrin subunit alpha E)
- KCTD2 (potassium channel tetramerization domain containing 2)
- KDM2A (lysine demethylase 2A)
- LIG4 (DNA ligase 4)
- LUC7L2 (LUC7 like 2, pre-mRNA splicing factor)
- MAFG (MAF bZIP transcription factor G)
- MEPCE (methylphosphate capping enzyme)
- MIB1 (MIB E3 ubiquitin protein ligase 1)
- MIB2 (MIB E3 ubiquitin protein ligase 2)
- MRPL34 (mitochondrial ribosomal protein L34)
- MRPL36 (mitochondrial ribosomal protein L36)
- MYL5 (myosin light chain 5)
- NADK (NAD kinase)
- NARF (nuclear prelamin A recognition factor)
- NELFA (negative elongation factor complex member A)
- OTUD5 (OTU deubiquitinase 5)
- PACS2 (phosphofurin acidic cluster sorting protein 2)
- PAICS (phosphoribosylaminoimidazole carboxylase and phosphoribosylaminoimidazolesuccinocarboxamide synthase)
- PCIF1 (phosphorylated CTD interacting factor 1)
- PER1 (period circadian regulator 1)
- PKIB (cAMP-dependent protein kinase inhibitor beta)
- PKMYT1 (protein kinase, membrane associated tyrosine/threonine 1)
- POLR2B (RNA polymerase II subunit B)
- PPAT (phosphoribosyl pyrophosphate amidotransferase)
- PRDX5 (peroxiredoxin 5)
- PSD (pleckstrin and Sec7 domain containing)
- PTTG1IP (PTTG1 interacting protein)
- PUDP (pseudouridine 5'-phosphatase)
- RSPH14 (radial spoke head 14 homolog)
- RSRP1 (arginine and serine rich protein 1)
- RUBCN (rubicon autophagy regulator)
- SERP1 (stress associated endoplasmic reticulum protein 1)
- SF1 (splicing factor 1)
- SIN3A (SIN3 transcription regulator family member A)
- SIX5 (SIX homeobox 5)
- SLC38A12 (solute carrier family 38 member 12)
- SOS1 (SOS Ras/Rac guanine nucleotide exchange factor 1)
- SSH2 (slingshot protein phosphatase 2)
- SUGP2 (SURP and G-patch domain containing 2)
- TBCB (tubulin folding cofactor B)
- TCAIM (T cell activation inhibitor, mitochondrial)
- TEF (TEF transcription factor, PAR bZIP family member)
- TOB2 (transducer of ERBB2, 2)
- TRAPPC3 (trafficking protein particle complex subunit 3)
- U2AF2 (U2 small nuclear RNA auxiliary factor 2)
- UIMC1 (ubiquitin interaction motif containing 1)
- WDR12 (WD repeat domain 12)
- ZBTB17 (zinc finger and BTB domain containing 17)
- ZBTB4 (zinc finger and BTB domain containing 4)
- ZCWPW1 (zinc finger CW-type and PWWP domain containing 1)
- ZNF263 (zinc finger protein 263)
